Organism: Homo sapiens
Source: Enrichr library Enrichr Users Contributed Lists 2020
Set type: gene lists contributed by users
Resource: https://maayanlab.cloud/Enrichr

Genes (31):
FOSL1, RRM2, UGT2B15, AKR1B1, FXYD2, CDO1, CCNB2, KIF20A, HMOX1, SLC2A3, PTTG3P, SPINK1, UGT2B4, UGT2B10, RHOQ, RAB17, STXBP1, MAFF, UGT2B28, UBE2C, UGT2B17, UGT2B7, PTTG2, PTTG1, PPP1R15A,
GINS2, SLC2A14, FXYD6P3, UGT2B11, FXYD6, BIRC5

Set: Hepg2 Expuestos A Metaloides
